Organism: Homo sapiens
Source: Probes & Drugs

Targets (6):
- RORC (RAR related orphan receptor C): biochemical pActivity 4.45
- GAA (alpha glucosidase): biochemical pActivity 4.45
- NPC1 (NPC intracellular cholesterol transporter 1): biochemical pActivity 5.5
- PHKA2 (phosphorylase kinase regulatory subunit alpha 2): biochemical pActivity 4.7
- RAB9A (RAB9A, member RAS oncogene family): biochemical pActivity 5.45
- SMN1 (survival of motor neuron 1, telomeric): biochemical pActivity 4.8

Compound: PD233428
